NCIH1341 LUNG
Homo sapiens, Enrichr library Cancer Cell Line Encyclopedia

Set type: genes highly expressed in a cancer cell line relative to other lines
Resource: https://portals.broadinstitute.org/ccle/home

Genes (158):
A2M, ACAP3, ACTL6B, ADCY10, ADCYAP1R1, ADRA2A, AHCYL2, ANOS1, AP3B2, AQP1, ARC, ATP2B2, ATP2B3, BMP5, BOC, CA9, CACNA2D2, CAMKV, CCL8, CDH22, CDK20, CELF4, CFAP58, CHI3L1, CHST1,
CLCA2, CLEC1A, CNTN4, COXFA4L2, CPLX3, CRABP1, CROCC, CRTAC1, CUX2, DAPL1, DCX, DIRC3, DLX3, DNAI4, DPP6, EBF3, EGFL6, EGFLAM, ELN, ENO1, ENOX1, ESRRG, EYA1, FAT2, FGFBP2,
FOXN1, FOXRED2, GABRB2, GABRR1, GCK, GPM6A, HDAC9, HLF, HOXD10, HOXD11, HOXD9, HR, HSD17B3, HSPB3, IGFL1, IGSF9, INSYN1, ISM1, KCNH2, KCNJ3, KCNK7, KRT14, KRT32, KRT75, KRT85,
LINC00626, LKAAEAR1, LMO1, LOC100128239, LOC100505760, LOC100506236, LOC100506289, LOC100506388, LOC100506895, LOC100507425, LOC100507564, LOC441204, LRP1B, LTB4R, MAFB, MAP3K6, MAPK8IP1, MAPK8IP2, MAPRE3, MICOS10, MIER1, MINAR1, MIR497HG, MIR9-2HG, MMP13,
MYT1L, NEFH, NPW, NRXN1, OLFM4, OSCP1, P2RY1, PCBP3, PCSK1, POU3F1, POU4F3, PPFIA4, PRAC1, PRAC2, PRPH, PRRT2, RASL11B, REEP1, RFPL1S, RIMS3, RIPPLY2, RUNDC3B, SCN1A, SCN4B, SEMA3F,
SERPINB4, SEZ6, SHISA7, SLC14A1, SLC18A3, SLC2A5, SLC47A2, SMAD5-AS1, SNCAIP, SOX18, SPARCL1, STON2, SULT1E1, SYN1, SYNGR4, TMEM145, TMEM63C, TMEM74, TP53AIP1, TP73, TRAC, TRAJ41, TREM2, TSHZ2, USH2A,
UTS2B, VAT1L, VAV3, VSTM2L, WDR25, XK, ZDHHC1, ZNF436
